microRNA: hsa-miR-96-3p
Species: Homo sapiens
Database: DIANA-TarBase v9

Targets supported by HITS-CLIP (36):
- ACTR3 (actin related protein 3)
- ARHGAP12 (Rho GTPase activating protein 12)
- ATP9A (ATPase phospholipid transporting 9A)
- BAZ1B (bromodomain adjacent to zinc finger domain 1B)
- BBC3 (BCL2 binding component 3)
- BCR (BCR activator of RhoGEF and GTPase)
- BNIP2 (BCL2 interacting protein 2)
- CCND2 (cyclin D2)
- CPSF6 (cleavage and polyadenylation specific factor 6)
- DGCR8 (DGCR8 microprocessor complex subunit)
- DOCK10 (dedicator of cytokinesis 10)
- DOP1A (DOP1 leucine zipper like protein A)
- GOLGB1 (golgin B1)
- HYCC2 (hyccin PI4KA lipid kinase complex subunit 2)
- LAMB1 (laminin subunit beta 1)
- LYN (LYN proto-oncogene, Src family tyrosine kinase)
- MAP3K2 (mitogen-activated protein kinase kinase kinase 2)
- MYL12B (myosin light chain 12B)
- NAP1L3 (nucleosome assembly protein 1 like 3)
- NARS1 (asparaginyl-tRNA synthetase 1)
- NSD1 (nuclear receptor binding SET domain protein 1)
- OGA (O-GlcNAcase)
- PCGF6 (polycomb group ring finger 6)
- PIBF1 (progesterone immunomodulatory binding factor 1)
- PPP1R12A (protein phosphatase 1 regulatory subunit 12A)
- PPP2R2D (protein phosphatase 2 regulatory subunit Bdelta)
- RAB2A (RAB2A, member RAS oncogene family)
- RPS15 (ribosomal protein S15)
- SLC7A2 (solute carrier family 7 member 2)
- TNS1 (tensin 1)
- UBE2G1 (ubiquitin conjugating enzyme E2 G1)
- XPNPEP3 (X-prolyl aminopeptidase 3)
- YAP1 (Yes1 associated transcriptional regulator)
- ZBTB48 (zinc finger and BTB domain containing 48)
- ZFP91 (ZFP91 zinc finger protein, atypical E3 ubiquitin ligase)
- ZFP91-CNTF (ZFP91-CNTF readthrough (NMD candidate))
